Gene group: Protamines (PROT)
Species: Drosophila melanogaster
Database: FlyBase gene groups
Identifier: FBgg0000626

Members (2):
- ProtA (Protamine A)
- ProtB (Protamine B)
